# regulation of Ras protein signal transduction

Organism: Drosophila melanogaster
Source: Gene Ontology annotations
Aspect: biological process
Evidence codes: IBA biological aspect of ancestor; IC inferred by curator; IMP mutant phenotype

Any process that modulates the frequency, rate or extent of Ras protein signal transduction.

Genes annotated directly (6):
- dos (daughter of sevenless): involved in, IMP PMID:12128212; IMP PMID:8681385
- Nf1 (Neurofibromin 1): involved in, IMP PMID:17114577
- Rgl (Ral guanine nucleotide dissociation stimulator-like): involved in, IC PMID:12529414
- RhoGAP100F (Rho GTPase activating protein at 100F): involved in, IBA
- Rlip (Ral interacting protein): involved in, IC PMID:12529414
- Uba1 (Ubiquitin activating enzyme 1): involved in, IMP PMID:19366732

Further genes annotated to more specific terms (26):
- 14-3-3epsilon (14-3-3epsilon)
- Mob4 (MOB kinase activator 4)
- Slmap (Sarcolemma associated protein)
- betaggt-I (beta subunit of type I geranylgeranyl transferase)
- Hmgcr (HMG Coenzyme A reductase)
- CG4853 (uncharacterized protein)
- CG7369 (uncharacterized protein)
- cnk (connector enhancer of ksr)
- CG9098 (uncharacterized protein)
- alph (alphabet)
- Sos (Son of sevenless)
- sty (sprouty)
- tor (torso)
- Lztr1 (Leucine zipper like transcription regulator 1)
- ave (aveugle)
- ksr (kinase suppressor of ras)
- CG34393 (uncharacterized protein)
- Cka (Connector of kinase to AP-1)
- Fgop2 (Fibroblast growth factor receptor 1 oncogene partner 2)
- Sumo (Small ubiquitin like modifier)
- 14-3-3zeta (14-3-3zeta)
- raskol (raskol)
- Sur-8 (Sur-8)
- Fnta (Farnesyl transferase alpha subunit)
- Strip (Striatin interacting protein)
- Pp1-87B (Protein phosphatase 1 at 87B)

Identifier: GO:0046578
Parent terms: is a regulation of small GTPase mediated signal transduction
Regulates: regulates Ras protein signal transduction
Child terms with annotated genes: positive regulation of Ras protein signal transduction (22); negative regulation of Ras protein signal transduction (4)
